AC006116.24
Homo sapiens, miEAA, NPInter mature

microRNAs (15):
hsa-miR-204-3p, hsa-miR-613, hsa-miR-136-3p, hsa-miR-340-5p, hsa-miR-152-3p, hsa-miR-205-5p, hsa-miR-299-3p, hsa-miR-211-3p, hsa-miR-410-3p, hsa-miR-21-3p, hsa-miR-200c-3p, hsa-miR-130b-3p, hsa-miR-455-3p, hsa-miR-301b-3p, hsa-miR-590-3p
